# GOBP_CARBOHYDRATE_IMPORT_ACROSS_PLASMA_MEMBRANE

Organism: Mus musculus
Source: MSigDB 2026.2.Mm, GO biological process

carbohydrate import across plasma membrane

Members (102):
- Lmbrd1 (LMBR1 domain containing 1)
- Slc27a4 (solute carrier family 27 (fatty acid transporter), member 4)
- Slc5a2 (solute carrier family 5 (sodium/glucose cotransporter), member 2)
- Rtn2 (reticulon 2 (Z-band associated protein))
- Tnf (tumor necrosis factor)
- Itln1 (intelectin 1 (galactofuranose binding))
- Repin1 (replication initiator 1)
- Osbpl8 (oxysterol binding protein-like 8)
- Slc2a10 (solute carrier family 2 (facilitated glucose transporter), member 10)
- Hk2 (hexokinase 2)
- Enpp1 (ectonucleotide pyrophosphatase/phosphodiesterase 1)
- C1qtnf12 (C1q and tumor necrosis factor related 12)
- Insr (insulin receptor)
- Septin7 (septin 7)
- Akt2 (Akt serine/threonine kinase 2)
- Irs2 (insulin receptor substrate 2)
- Mef2a (myocyte enhancer factor 2A)
- Mapk14 (mitogen-activated protein kinase 14)
- Grb10 (growth factor receptor bound protein 10)
- Erfe (erythroferrone)
- Oga (O-GlcNAcase)
- Slc27a1 (solute carrier family 27 (fatty acid transporter), member 1)
- Zdhhc7 (zinc finger, DHHC domain containing 7)
- Gpc3 (glypican 3)
- Nfe2l2 (nuclear factor, erythroid derived 2, like 2)
- Esr1 (estrogen receptor 1 (alpha))
- Appl1 (adaptor protein, phosphotyrosine interaction, PH domain and leucine zipper containing 1)
- Adipoq (adiponectin, C1Q and collagen domain containing)
- Tert (telomerase reverse transcriptase)
- Mfn2 (mitofusin 2)
- Ace (angiotensin I converting enzyme)
- Drd1 (dopamine receptor D1)
- Erbb4 (erb-b2 receptor tyrosine kinase 4)
- Myc (Myc proto-oncogene, bHLH transcription factor)
- Sgcb (sarcoglycan, beta (dystrophin-associated glycoprotein))
- Sh2b2 (SH2B adaptor protein 2)
- Crebl2 (cAMP responsive element binding protein-like 2)
- Ostn (osteocrin)
- Adipor2 (adiponectin receptor 2)
- Appl2 (adaptor protein, phosphotyrosine interaction, PH domain and leucine zipper containing 2)
- Slc2a5 (solute carrier family 2 (facilitated glucose transporter), member 5)
- Slc5a4b (solute carrier family 5 (neutral amino acid transporters, system A), member 4b)
- Slc25a27 (solute carrier family 25, member 27)
- Prkca (protein kinase C, alpha)
- Rasa1 (RAS p21 protein activator 1)
- Dhrs7c (dehydrogenase/reductase 7C)
- Klf15 (Kruppel-like transcription factor 15)
- Sorbs1 (sorbin and SH3 domain containing 1)
- Ptpn11 (protein tyrosine phosphatase, non-receptor type 11)
- Fgf15 (fibroblast growth factor 15)
- Sirt6 (sirtuin 6)
- Pea15a (proliferation and apoptosis adaptor protein 15A)
- Hnf1a (HNF1 homeobox A)
- Ocln (occludin)
- Sesn2 (sestrin 2)
- Slc5a1 (solute carrier family 5 (sodium/glucose cotransporter), member 1)
- Lep (leptin)
- Erbb3 (erb-b2 receptor tyrosine kinase 3)
- Rnasel (ribonuclease L (2', 5'-oligoisoadenylate synthetase-dependent))
- Slc2a9 (solute carrier family 2 (facilitated glucose transporter), member 9)
- Ahi1 (Abelson helper integration site 1)
- Ins1 (insulin I)
- Tsc1 (TSC complex subunit 1)
- C2cd5 (C2 calcium-dependent domain containing 5)
- Akt1 (Akt serine/threonine kinase 1)
- Igf1 (insulin-like growth factor 1)
- Tsc2 (TSC complex subunit 2)
- Prkcd (protein kinase C, delta)
- Pth (parathyroid hormone)
- Cers1 (ceramide synthase 1)
- Slc1a2 (solute carrier family 1 (glial high affinity glutamate transporter), member 2)
- Cartpt (CART prepropeptide)
- Rap1a (Rap1a member of RAS oncogene family)
- Slc2a1 (solute carrier family 2 (facilitated glucose transporter), member 1)
- Rhoq (ras homolog family member Q)
- Stxbp3 (syntaxin binding protein 3)
- C1qtnf2 (C1q and tumor necrosis factor related protein 2)
- Irs1 (insulin receptor substrate 1)
- Fgf21 (fibroblast growth factor 21)
- Aspscr1 (ASPSCR1 tether for SLC2A4, UBX domain containing)
- Opn3 (opsin 3)
- Pid1 (phosphotyrosine interaction domain containing 1)
- Prkci (protein kinase C, iota)
- Acacb (acetyl-Coenzyme A carboxylase beta)
- Slc2a2 (solute carrier family 2 (facilitated glucose transporter), member 2)
- Slc2a7 (solute carrier family 2 (facilitated glucose transporter), member 7)
- Trarg1 (trafficking regulator of GLUT4 (SLC2A4) 1)
- Pdzk1ip1 (PDZK1 interacting protein 1)
- Capn10 (calpain 10)
- Sort1 (sortilin 1)
- Gsk3a (glycogen synthase kinase 3 alpha)
- Slc5a4a (solute carrier family 5, member 4a)
- Slc2a4 (solute carrier family 2 (facilitated glucose transporter), member 4)
- Rps6kb1 (ribosomal protein S6 kinase B1)
- Rab4b (RAB4B, member RAS oncogene family)
- Grk2 (G protein-coupled receptor kinase 2)
- Mfsd4b5
- Pou4f2 (POU domain, class 4, transcription factor 2)
- Upk3b (uroplakin 3B)
- Cd2ap (CD2-associated protein)
- Slc2a3 (solute carrier family 2 (facilitated glucose transporter), member 3)
- Ins2 (insulin II)

Exact source: GO:0098704
